GO term: oxygen transport
Species: Rattus norvegicus
Database: Gene Ontology annotations
Description: The directed movement of oxygen (O2) into, out of or within a cell, or between cells, by means of some agent such as a transporter or pore.
Identifier: GO:0015671
Parent terms: is a gas transport
Aspect: biological process
Evidence codes: IBA biological aspect of ancestor; IDA direct assay; IEA electronic annotation; ISO sequence orthology

Genes annotated directly (10):
- Ngb (neuroglobin): acts upstream of or within, ISO | involved in, IBA
- Hba-a3 (hemoglobin alpha, adult chain 3): involved in, IEA
- Mb (myoglobin): involved in, IDA PMID:17038435; IEA; IBA
- Hbz (hemoglobin subunit zeta): involved in, IEA; IBA; ISO
- Hba-a2 (hemoglobin alpha, adult chain 2): involved in, IEA; IBA; ISO
- Cygb (cytoglobin): involved in, IEA
- Hbb-b1 (hemoglobin, beta adult major chain): acts upstream of or within, ISO | involved in, IDA PMID:242324; IEA; IBA; ISO
- Hba-a1 (hemoglobin alpha, adult chain 1): involved in, IEA; IBA; ISO
- Bpgm (bisphosphoglycerate mutase): acts upstream of or within, ISO
- Hbq1b (hemoglobin subunit theta 1B): involved in, IEA

Genes annotated directly: involved in, IEA; ISO (4):
Hbg1 Hbe1 Hbb-bs Hbe2

Genes annotated directly: involved in, IEA; IBA (4):
ENSRNOG00000070249 Hbb-b2 Hbb-bt Hbbl1
